microRNA set: NONHSAG040668
Species: Homo sapiens
Database: miEAA, NPInter mature

microRNAs (6):
- hsa-miR-25-3p
- hsa-miR-328-3p
- hsa-miR-363-5p
- hsa-miR-367-3p
- hsa-miR-92a-1-5p
- hsa-miR-92b-3p
